Organism: Danio rerio
Source: Gene Ontology annotations
Aspect: molecular function
Evidence codes: IBA biological aspect of ancestor; IEA electronic annotation; ISS sequence or structural similarity

Genes annotated directly (2):
- naxe: enables, IEA; ISS; IBA
- yjefn3 (YjeF N-terminal domain containing 3): enables, IBA

GO term: NAD(P)HX epimerase activity
Catalysis of the reactions: (6R)-NADHX = (6S)-NADHX and (6R)-NADPHX = (6S)-NADPHX.
Identifier: GO:0052856
Parent terms: is a racemase and epimerase activity
